# PMC3443648-1752-0509-6-89-S1.xls-Sheet1-NFYA NFYA

Organism: Homo sapiens
Source: Enrichr library Rummagene transcription factors
Set type: gene sets mined from supplementary tables of open-access papers
Resource: https://rummagene.com/

Genes (813):
ABRAXAS1, ABRAXAS2, ACTA2, ACTBL2, ADD3, AFF4, AFG1L, AFG3L2, AGAP3, AIMP2, AKAP13, ANAPC2, ANAPC4, ANAPC5, ANAPC7, ANKRD52, ANLN, ANP32B, ARAP2, ARFGEF1, ARFGEF2, ARHGEF10, ARHGEF12, ARHGEF25, ARHGEF7,
ARID1B, ARID3B, ARID4B, ARL14EP, ASAP2, ASH2L, ATF7, ATF7IP, ATM, ATP5F1B, ATRIP, ATXN1L, BABAM1, BABAM2, BCL7C, BLOC1S4, BRCA1, BRMS1, BYSL, CA9, CAMK2D, CAMK2G, CAPNS1, CAPRIN1, CAPZA2,
CAPZB, CCDC157, CCDC18, CCDC25, CCDC88C, CCNT1, CCP110, CD2AP, CDC16, CDC23, CDC27, CDC37, CDC42BPA, CDC42BPG, CDHR5, CDK3, CDK9, CDSN, CDT1, CEP44, CEP97, CFAP61, CIC, CIZ1, CLIP1,
CLIP2, CLPP, CNOT3, CNOT7, CNOT9, COLGALT1, COX4I1, CPD, CPS1, CPSF2, CPSF3, CPSF4, CPSF7, CRTC1, CSNK2A2, CSNK2B, CSTF2, CSTF2T, CSTF3, CTBP2, CTNNA1, CTR9, CUEDC2, CUL1, CUL4B,
CUL5, CUTA, CUTC, DCP1A, DCTN1, DCTN2, DDB1, DDHD2, DDX19B, DDX27, DDX42, DFFB, DGCR6, DGCR6L, DIAPH1, DIO1, DLD, DMXL2, DNAH2, DNAH5, DNAH7, DNAJB4, DNAJC15, DNM3, DNTTIP1,
DOCK3, DOCK4, DOCK5, DOCK7, DOCK8, DPF2, DPY30, DPYSL2, DPYSL3, DYNC1LI1, EAF1, EDC3, EDC4, EEF1B2, EHMT2, EIF2S3, EIF2S3B, EIF3B, EIF3C, EIF3CL, EIF3I, EIF3J, EIF3L, EIF4G3, ELF1,
ELL2, ELMO2, ELP4, EML4, EP300, EP400, EPHA4, ERC2, ERCC4, ERH, ESCO2, EXOC8, EXOSC3, FABP5, FABP5P3, FADD, FAM124B, FAM91A1, FANCD2, FANCE, FANCG, FBXO11, FECH, FGF20, FGR,
FIGNL1, FKBP5, FLAD1, FN1, FNBP4, FNDC11, FOXK2, FRYL, FTL, G3BP1, G3BP2, G6PD, GALNT5, GAPVD1, GATAD2B, GEMIN4, GEMIN5, GEN1, GET4, GHDC, GID8, GIT1, GIT2, GMNN, GNGT1,
GNL3, GOLGA2, GOLGB1, GRHL1, GSE1, GSTP1, GTF2H4, GTF2IRD1, GTF3C5, GTPBP1, H1-2, H1-6, H2AC25, H2AC7, H2BC13, HEATR5A, HECTD3, HEXIM1, HIP1R, HIRA, HLCS, HMBOX1, HMG20B, HMMR, HOOK2,
HS3ST3A1, HSPA13, HSPA4L, HUWE1, IDH3G, IFT172, IGF2BP2, IKBKB, IKBKG, INF2, INO80, INO80E, INTS5, INTS6, INTS7, IPO11, IPO8, IRAG2, IRF2BP2, ISX, ITGAM, ITPKA, ITPKB, JAKMIP2, JUNB,
KANK2, KAT8, KCNQ2, KCTD15, KCTD20, KDM1A, KDM3B, KDM5A, KGD4, KIAA0513, KIF13A, KIF15, KIF21A, KIF2A, KIF4A, KIF4B, KIF5B, KLC1, KLC2, KLC3, KMT2A, KNOP1, KPNA6, LAMA2, LARP7,
LEO1, LGALS3, LGALS7, LGALS7B, LIMK1, LIMS2, LMNB2, LMO7, LRCH1, LRRC1, LRRC10, LRRFIP1, LRRFIP2, LSM12, LTBP2, LTF, LYZ, MAGEH1, MAP2K1, MAP2K2, MAP2K7, MAP4K4, MAP6, MAPRE1, MAPRE3,
MBD2, MBD3, MCCC2, MCM3, MCM4, MCM5, MCM6, MCM7, MDH1B, MED13, MED14, MED15, MED16, MED17, MED20, MED23, MED24, MED27, MED30, MED4, MED8, MEF2A, MEF2D, MEN1, MEPCE,
METTL3, METTL5, MGA, MIF, MINK1, MLLT1, MLLT3, MLX, MNX1, MOB4, MOCOS, MORF4L1, MPO, MRGBP, MRTFA, MRTFB, MTA1, MTA2, MTA3, MTCL1, MTERF1, MTHFS, MTMR2, MTUS1, MVP,
MYCBP, MYH14, MYH8, MYL12A, MYL12B, MYO18B, MYO1B, NAGK, NAIF1, NAP1L1, NAP1L4, NBN, NCAPG, NCBP1, NCBP2, NCBP2L, NCOA6, NCOR1, NCOR2, NEB, NEDD1, NES, NEXN, NF1, NFKB2,
NFKBIE, NFRKB, NFYA, NHSL1, NIPBL, NKAIN3, NME7, NOS1AP, NPAT, NR2C2, NSUN4, NUDCD3, NUDT21, NUP50, NUP88, OAS2, OGDH, OGDHL, OR7D4, ORC6, OSBPL11, OSBPL9, OTUD4, P3H1, P4HA1,
P4HB, PABPC1, PABPC3, PAF1, PAK1, PAK2, PAPOLA, PARP4, PAXIP1, PCBP3, PCCA, PCMT1, PCNA, PCYT1B, PDHA1, PDHB, PDIA4, PDK3, PDPK1, PDPK2P, PDZD2, PEBP1, PER1, PFAS, PFKFB1,
PFKL, PFKM, PGAM1, PGAM4, PGAM5, PGAP1, PHB1, PHB2, PHF10, PHF12, PHF21A, PHF3, PHKB, PIAS1, PIAS2, PICK1, PIGA, PIH1D1, PIH1D2, PIK3C3, PIK3CA, PIK3R4, PIKFYVE, PKP1, PLEC,
PLEKHG3, PLEKHM1, PLOD1, PLOD2, PLOD3, PLS1, POLL, POLR1B, POLR2A, POLR2B, POT1, PPFIA2, PPFIA3, PPFIBP1, PPIL3, PPL, PPP1R12A, PPP1R12C, PPP2CB, PPP2R1A, PPP2R1B, PPP2R2A, PPP2R3B, PPP3CA, PPP3R1,
PPP6C, PPP6R1, PPP6R2, PPP6R3, PRB1, PRB2, PRB3, PRB4, PRC1, PRG4, PRH1, PRH2, PRICKLE4, PRKAR2A, PRMT8, PRPF19, PRPF40A, PRPH, PRSS55, PSMB5, PSMB8, PSMC1, PSMC2, PSMC5, PSMD1,
PSMD11, PSMD2, PSMD3, PSMD6, PSMD7, PSMF1, PSPC1, PTBP2, PTBP3, PTEN, PTMS, PTPN1, PUM1, PUM2, PYCR2, PYCR3, RAB10, RAB37, RAB38, RAB3GAP1, RAB5A, RAB5C, RAB7A, RABEP2, RAD1,
RAD50, RAD51, RANBP10, RANBP2, RANBP9, RB1, RBBP5, RBL2, RBM12, RBM26, RBM27, RBP7, RBPMS, RCAN1, RCOR1, RCOR3, RECQL5, RELA, RELCH, REPS1, RERGL, RFC1, RFX5, RFX7, RFXANK,
RFXAP, RICTOR, RILPL1, RLF, RNF123, RNH1, ROCK1, ROCK2, RPA2, RPA3, RPAP3, RPL27A, RPL30, RPRD1A, RPS24, RPS28, RRP12, RUBCN, RUVBL2, RYR2, S100A8, S100A9, SAAL1, SAFB2, SAP130,
SAP30BP, SAR1B, SART1, SCN2A, SEC13, SEC23IP, SEC31A, SENP3, SEPTIN6, SEPTIN7, SEPTIN8, SERPINA10, SERPINA12, SERPINB13, SERPINB3, SERPINB4, SERPINC1, SETD1A, SETDB1, SF3A3, SF3B1, SF3B2, SF3B3, SF3B4, SF3B6,
SFN, SGCZ, SH3GLB2, SH3KBP1, SHANK1, SHC1, SHCBP1, SHKBP1, SHMT1, SHMT2, SIAH1, SIN3A, SIN3B, SKIC8, SKP1, SKP2, SLC25A3, SLC46A3, SMARCA2, SMARCAD1, SMARCB1, SMARCC1, SMARCD1, SMARCD2, SMARCD3,
SMARCE1, SMC1A, SMC2, SMC4, SMG6, SMN1, SMN2, SNRPA1, SNRPB, SNRPF, SNW1, SNX25, SOD1, SPACA7, SPACDR, SPAG5, SPAG9, SPATS2, SPTY2D1, SRA1, SRP68, SRP9, SRPK1, SSBP3, SSBP4,
ST13, ST13P4, ST13P5, STAG2, STAP2, STK3, STK4, STRIP1, STRN, STRN3, STRN4, SUB1, SUDS3, SYCP2L, SYNE1, SYNE2, TAB1, TAF5, TAF6, TAF8, TAGLN3, TANC2, TAOK1, TARBP1, TBC1D15,
TBK1, TBL1X, TBL1XR1, TBL1Y, TCEA1, TDRD12, TENT2, TERF2, TERF2IP, TFDP1, TFDP3, TFG, TFIP11, TGM3, THEMIS, THOC3, THOC6, THSD1, TIGD4, TINF2, TJP1, TJP2, TLNRD1, TMEM109, TMEM200A,
TNPO1, TOP3A, TOX4, TPD52L2, TPM3, TPM4, TPR, TRA2A, TRAFD1, TRIM39, TRIOBP, TRIP11, TRMT1, TRMT112, TRMU, TRRAP, TSC1, TSC2, TTC7A, TUBA1A, TUBA3C, TUBA3D, TUBB2B, TUBG1, TUBG2,
TUBGCP2, TUBGCP3, TUBGCP4, TUBGCP5, TUBGCP6, TYK2, TYW3, UACA, UBA5, UBAP2L, UBC, UBL4A, UBN1, UBN2, UBQLN1, UBQLN4, UCHL5, UIMC1, USF3, USH2A, USP10, USP28, USP34, UTP15, UTP18,
UVRAG, VAC14, VASP, VCAN, VCP, VCPIP1, VDAC1, VIRMA, VPS13B, VPS52, VPS72, VWA8, WASHC5, WDHD1, WDR19, WDR26, WDR3, WDR33, WDR36, WDR37, WDR43, WDR44, WDR62, WDR77, WDR91,
WIZ, WNK1, WNK4, WTAP, XPO1, XPO4, XRCC1, XRCC6, XXYLT1, YEATS2, YEATS4, YPEL5, ZBTB11, ZBTB2, ZBTB21, ZBTB33, ZC3H11A, ZC3H11B, ZC3H13, ZCCHC8, ZEB1, ZFC3H1, ZFP91, ZFR, ZFYVE19,
ZMYM2, ZMYND8, ZNF292, ZNF318, ZNF524, ZNF574, ZNF592, ZNF609, ZNF639, ZNF687, ZNF880, ZYX, ZZZ3

Study: PMC3443648
